Organism: Mus musculus
Source: miEAA, miRTarBase mature

microRNAs (3):
- mmu-miR-340-5p
- mmu-miR-329-3p
- mmu-miR-362-3p

microRNA set: Naa15
